# SHP2 signaling

Organism: Mus musculus
Source: NCI-Nature Pathway Interaction Database, Enrichment Map gene sets
Note: members projected from human orthologs

Genes (58):
Afdn, Angpt1, Arhgap35, Bdnf, Egf, Egfr, Frs2, Frs3, Gab1, Gab2, Gnai1, Gnai3, Grb2, Hras, Ifng, Ifngr1, Igf1, Igf1r, Il2, Il2ra, Il2rb, Il2rg, Il6, Il6ra, Il6st,
Irs1, Jak1, Jak2, Jak3, Kdr, Kras, Lck, Lmo4, Map2k1, Map2k2, Ngf, Nos3, Nras, Ntf3, Ntf5, Ntrk1, Ntrk2, Ntrk3, Pag1, Pdgfb, Pdgfrb, Pik3ca, Pik3r1, Prkaca, Ptpn11,
Raf1, Rhoa, Sdc2, Shc1, Sos1, Stat1, Tek, Vegfa
